# NovoRapid

Organism: Homo sapiens
Source: DSigDB
Evidence: text mining of abstracts

Genes named with it (3):
- IGFBP1 (insulin like growth factor binding protein 1): PMID 24725803, 24725803, 23557110, 23557110, 21752560, 23653049
- INS (insulin): PMID 24265306, 24286115, 20380654, 20570843, 23305475, 20482243
- HBB (hemoglobin subunit beta): PMID 20347404, 20388052, 20466163, 21999640, 24351176, 24367934
